Entorhinal area, medial part, ventral zone, layer 1
Mus musculus, Enrichr library Allen Brain Atlas

Set type: genes expressed above or below the brain average in a brain structure
Resource: http://www.brain-map.org/

Up-regulated or higher (301):
Abca8b, Abtb1, Acadvl, Acvr2a, Adam33, Adamts12, Adcy7, Agbl4, Agtr1a, Ahsg, Aldh18a1, Amigo3, Apln, APOBEC3B, Arhgap17, Arid5a, Armc7, Rad54l, Axl, B3gnt5, Barhl1, Baz1a, Bcl9l, Birc5, Btn1a1,
C10ORF76, C19ORF25, C19ORF45, C3ORF14, C6ORF141, C7ORF62, Cacybp, Cpb1, Cav1, Ccdc182, Ccdc59, Ccnb3, Cd40lg, Cd53, Cdca7, Cdh7, Cdrt4, Cenatac, Cenpn, Cenpt, Cer1, Cfi, Chchd6, Cimap1d, Ckap2,
Clec11a, Cmtm4, Cnga2, COMMD3-BMI1, Cox16, Cpa3, Crem, Crls1, Crtc2, Cxcl13, Cxcr2, Cxcr5, CYP4F12, Dcbld2, Dcn, Dmbt1, Dmwd, Dnajb12, Dnd1, Dok2, Dok5, Dppa2, Dpy19l3, Dram1, Dyrk2,
E2f2, E2f4, Efna1, Efna2, Eif2b2, Eme1, Emilin2, Eml6, Epha3, Eps8l3, Erf, Evx2, Eya1, Fam178b, Fam181b, FAM90A1, Fance, Fcho2, Fem1a, Fgf13, Fgf4, Fgl1, Fibcd1, Filip1, Fndc7,
Foxb1, Foxd3, Foxg1, Foxl1, Fyco1, Gbp4, Gcc2, Gdf9, Gfpt2, Gins3, Gjb2, Gmip, Gorab, Gpn1, Gpr61, Gprc5a, Gpx6, Grhl1, Grxcr2, Gspt2, Gtf2a2, Hand1, Ppox, Heyl, Hinfp,
HIST1H2BI, Hpcal1, Hsd17b10, Hsd3b7, Ift122, Igbp1, Il24, Inmt, Itprid1, Junb, Kctd4, Kctd6, KIAA0020, Kif15, Klf5, Lgals3, Lhx2, Lim2, Lrat, Lrrc39, Lrrc42, Mdfic, Mep1a, Moxd1, Mtfp1,
Mucl3, Mvp, Myh11, Myo1h, N4bp2l1, Naga, Nans, Nars2, Ncoa2, Ncor1, Ndufaf3, Nkain2, Nle1, Nlrp5, Nlrp6, Nnmt, Noazfp, Nr2f6, Nucb2, Nudt21, Nuf2, Oas3, Or51b6, Osbpl6, P3h1,
Pak3, Pax9, Pdk1, Per2, Pfkfb4, Pgm2, PIH1D3, Pkia, Pkig, Plcz1, Plscr4, Plxnc1, Pofut4, Pou2af3, Ppm1d, Ppm1j, Prkcz, Prkd2, Prkd3, Prkg2, Psph, Ptger4, Pth2r, Ptpdc1, Ptrh2,
Ptx3, Pus10, Rabl3, Rad9b, Ralgps2, Rcc1l, Reep6, Rhbdf2, Ribc2, Rnf10, Rnf121, Rnf144b, Rprm, Rps6ka5, Rps6ka6, Rspo2, Rsu1, Rtn4rl1, Rubcnl, Rxrg, Saa1, Sds, Selenok, Sfrp1, Shmt1,
Six1, Slc12a3, Slc15a1, Slc16a14, Slc25a22, Slc25a35, Slc26a2, Slc27a5, Slc30a3, Slc44a3, Lat2, Smad5, Smoc1, Smpd4, Smpdl3b, Socs6, Xdh, Sp110, Spatc1, Ssr3, Sstr1, St14, Stn1, Styk1, Syt4,
Tdrd6, Tek, Terf1, Tex13a, Tgfb3, Tgm5, Thap1, Timm17b, Tle1, Tmc6, Tmem245, Tmem40, Tnfaip8l3, Tnfsf4, Tram2, Trh, Trib1, Trim24, Trim25, Trim28, Trmt5, Ube4a, Ubiad1, Ubxn2b, Ugp2,
Unc119, Unc5d, Uncx, Usp10, Vars2, Vil1, Wdr13, Wdr5, Wdsub1, Wwp2, Xbp1, Xkr8, Xrcc6, Yap1, Yipf5, Yju2, Ypel1, Zc3h8, Zcchc3, Zdhhc6, Zfp37, ZNF226, ZNF627, Zp2, Zswim3,
Zxdc

Down-regulated or lower (300):
Rrp1b, Omp, Klhl7, Actr5, Pola1, Arrb2, Rpl7a, Tinf2, Col11a2, Pde3a, Mthfr, Cmc1, Nfasc, Cldn11, Chic2, Ccr10, Vasp, Mrm3, Klhl9, Pdhb, Usp6nl, Klc1, Map4k2, Cdh5, Nphs1,
Gpr50, Lnpep, Arl2bp, Lpin1, Cd248, Praf2, Rps6kb2, Ptgds, Aldh2, Scaper, Dpysl2, Tnfrsf13c, Ddr1, Kars1, Ankrd24, Pax4, Cox4i1, Ca14, Mknk1, Phlpp1, Rasgrp2, Sfxn5, Rgs2, Aldoa, Sf3b2,
Marveld3, Tmem87b, Map2k6, Mns1, Nfatc3, Trip4, Arhgef1, Spn, Npc1, Tecr, Creb5, STRA13, Prr9, Synpo2l, Idh3b, Chchd2, Glb1l, Iglon5, Rbms1, Scn7a, Rps14, Opalin, Fam114a2, Psat1, Smg7,
Copa, Nccrp1, Gemin6, Cst3, Rasa4, Tagln3, Actr10, Pitpnm1, Tom1l2, Banf1, Ranbp10, Dact1, Csrp1, Lsamp, Unc5cl, H4c16, Ergic2, Cdca8, Hnrnpr, Sec61b, C10ORF2, Mag, Plin4, C1galt1c1, Pbx1,
Klf7, Hjurp, Enpp5, Mmp27, Pcgf2, Gramd2b, Rpl24, Neurl2, Strap, Isyna1, Fnbp1, Srp72, Rpl4, Ctns, Morn2, Actr1a, Samd10, Usp42, Clic4, Mb, Pcdhb11, Cpeb2, Mrpl1, Mid2, Slc27a4,
C9orf72, MAGEA11, Ube2z, Sv2a, CLCA4, Tbc1d15, Cntn6, Phb2, Thy1, Ube2c, Aspa, C14ORF80, Ogg1, Dnajb8, Pxk, Ormdl1, Mog, Gpr37l1, C14ORF166, Antkmt, Nsg1, Zfp341, Ccdc116, Slc43a3, Cycs,
Sfi1, Kctd3, Immt, Prom1, Sod1, Plp1, Tmem169, Ccdc120, Klk6, Pemt, Dyrk1b, Mrgpre, Rpsa, Arfgef2, Pkhd1l1, Mlph, Dync1h1, Spesp1, Fbxo44, Zfp91, Imp3, ZNF91, Bcl6b, Klhl17, Rnmt,
Cldn22, Pde7a, Mrps15, Kif13a, Rhpn2, Tspan2, Rad50, Magi2, Arhgef40, Inpp5a, Snx14, Esam, Nt5e, Fkbp4, Hydin, Usp39, Osbpl9, Ccdc6, Atp6v1a, Arhgap21, Gstm1, Gpha2, Mbnl1, Macroh2a2, Fads6,
Rasal3, Thnsl1, Atad5, Chrne, Idh3g, Rpp30, Itpk1, Mrfap1, Begain, Creld1, Cmpk2, Gstp1, Daam1, Uqcr10, Ripply2, Thada, Ghitm, Mcam, Septin4, Acbd3, Suclg1, C9ORF135, Dennd4b, Rbpjl, Tafa5,
Gpank1, Kcnj10, Dnajc11, Ubxn2a, Zfp689, Lgi3, Lynx1, Dcdc2a, Plaat5, Vcl, Mbp, Ca2, Zswim2, Pnn, Bcl2l1, Slc4a3, Slc25a34, Vsig2, Hspa8, Ptgfrn, Atp6v0e2, Klhdc8a, Timm23, Ifngr1, Alms1,
Gpx4, Atp1a2, Adgrg6, Atp8b1, Sumo2, Fkbp15, Eif4a2, Fto, Bmf, Sirt2, Asb1, Arhgap30, Stag2, KIAA1407, Arrdc5, Calr, Setbp1, Cldn14, Abat, Sparcl1, Rufy2, Csf1, Arhgef10l, Slc35a5, TAS2R4,
Ddx19b, Pcdhb2, Serinc3, Tmem184b, Umod, Aatk, Lrp1b, Hdac2, Ndufa12, Endog, Arl3, Pstpip2, Fabp1, Efhc2, Smg1, Cpsf2, Enpep, C20ORF196, Ppp1r14a, Ppm1n, Bckdhb, Ttyh2, Pnpla6, Gtpbp4, Trim26
